Structure: P12.a
Species: Caenorhabditis elegans
Database: WormBase anatomy annotations
Description: descendent cell of P12, anterior
Identifier: WBbt:0006888
Parent terms: is a post-embryonic cell

Genes expressed here (8):
- ceh-6 (Homeobox protein ceh-6): WBPaper00004617
- cki-1 (Cyclin-dependent kinase inhibitor 1): WBPaper00003201
- egl-5 (Homeobox protein egl-5): WBPaper00003426
- mab-5 (Homeobox protein mab-5): WBPaper00001798
- mig-5 (Segment polarity protein dishevelled homolog mig-5): WBPaper00028396
- nlp-26 (Neuropeptide-Like Protein): WBPaper00059670
- pig-1 (Maternal embryonic leucine zipper kinase): uncertain, WBPaper00027680
- ref-2 (Zinc finger transcription factor ref-2): WBPaper00005355
